Organism: Homo sapiens
Source: miEAA, NPInter precursor

microRNAs (8):
hsa-mir-107 hsa-mir-122 hsa-mir-181c hsa-mir-181d hsa-mir-196a-2 hsa-mir-411 hsa-mir-6766 hsa-mir-6838

microRNA set: UBE2V1
